BCL10 (Homo sapiens): relations recorded in curated interaction databases

BCL10 interacts with AIP (BioGRID) [PMID 35099607]; AKT1 (IntAct/BioGRID/HPRD) [PMID 16280327, 24412244, 24462114]; ANP32B (IntAct/BioGRID) [PMID 24412244]; ATG5 (BioGRID) [PMID 22658522]; ATM (BioGRID) [PMID 24732096]; BAAT (IntAct/BioGRID) [PMID 24412244]; BCL3 (IntAct/BioGRID) [PMID 16280327]; BIRC2 (BioGRID) [PMID 10753917, 16775419, 33961781]; BIRC3 (BioGRID) [PMID 10753917, 11466612, 16395405, 16775419, 33961781]; BTRC (IntAct/DIP/BioGRID) [PMID 17213322]; CAMK2G (BioGRID) [PMID 21513986]; CARD10 (BIND/BioGRID/HPRD) [PMID 11259443, 15184390]; CARD11 (BIND/IntAct/DIP/BioGRID/HPRD) [PMID 11278692, 12154360, 15122200, 15541657, 16186825, 16356855 and 16 more]; CARD14 (BIND/BioGRID/HPRD) [PMID 11278692, 27071417]; CARD19 (IntAct/BioGRID/HPRD) [PMID 15637807]; CARD9 (BIND/IntAct/BioGRID/HPRD) [PMID 11053425, 22267217, 25416956, 28765954, 33789983, 35727133]; CASP8 (IntAct) [PMID 22267217]; CASP9 (HPRD) [PMID 10187815]; CCDC180 (IntAct/BioGRID) [PMID 24412244]; CDC14B (IntAct/BioGRID) [PMID 24412244]; CDK9 (IntAct/BioGRID) [PMID 21988832]; CEP43 (IntAct/BioGRID) [PMID 26638075]; CHUK (BioGRID/HPRD) [PMID 11113112, 14695475, 22547678]; COG6 (IntAct/BioGRID) [PMID 27107012, 32296183]; COPS5 (IntAct) [PMID 19444310].
BCL10 interacts with CSNK1A1 (IntAct/DIP/BioGRID) [PMID 19118383, 20551178, 25088585, 35099607]; DPP4 (BioGRID) [PMID 17287217]; ELAVL1 (BioGRID) [PMID 19322201]; ENG (IntAct/BioGRID) [PMID 31540324]; FBP1 (IntAct/BioGRID) [PMID 24412244]; FYB1 (BioGRID) [PMID 20164171]; H2BC10 (IntAct/BioGRID) [PMID 17353931]; H2BC4 (IntAct/BioGRID) [PMID 17353931]; H2BC6 (IntAct/BioGRID) [PMID 17353931]; H2BC7 (IntAct/BioGRID) [PMID 17353931]; H2BC8 (IntAct/BioGRID) [PMID 17353931]; HEMGN (IntAct/BioGRID) [PMID 24412244]; HTRA2 (BioGRID) [PMID 35099607]; IKBKB (IntAct/DIP/BioGRID) [PMID 11113112, 14695475, 17213322, 19118383]; IKBKE (BioGRID) [PMID 35099607]; IKBKG (BIND/IntAct/DIP/BioGRID/HPRD) [PMID 11113112, 14695475, 15184390, 17363905, 18287044, 19897484 and 3 more]; IL15RA (IntAct/BioGRID) [PMID 21988832]; IRAK1 (BioGRID) [PMID 16831874]; KRT33B (IntAct/BioGRID) [PMID 17353931]; MALT1 (BIND/IntAct/DIP/BioGRID/HPRD) [PMID 11090634, 11262391, 14695475, 15122200, 15541657, 17189706 and 27 more]; MAP1LC3A (BioGRID) [PMID 22658522]; MAP2K7 (BioGRID) [PMID 17189706]; MAP3K7 (BioGRID/HPRD) [PMID 16186825, 17189706]; MAPK9 (BioGRID) [PMID 17189706]; MIB2 (BioGRID) [PMID 21896478].
BCL10 interacts with NANS (IntAct/BioGRID) [PMID 24412244]; NFKBIA (BioGRID) [PMID 20551178]; NHERF1 (IntAct/BioGRID) [PMID 21988832]; NLRC4 (BIND/BioGRID/HPRD) [PMID 11472070]; OTULIN (BioGRID) [PMID 27777308]; PELI2 (HPRD) [PMID 15213237]; PPP2CA (BioGRID) [PMID 21157432]; PPP2R1A (BioGRID) [PMID 21157432]; PRKCQ (IntAct/BioGRID) [PMID 17363905, 20164171]; PRKCZ (IntAct) [PMID 25011391]; PRPS2 (BioGRID) [PMID 33961781]; PRRG4 (IntAct/BioGRID) [PMID 21988832]; PYCARD (IntAct) [PMID 22267217]; QKI (IntAct) [PMID 31774199]; RAB20 (BioGRID) [PMID 33961781]; RASA1 (IntAct/BioGRID) [PMID 24412244]; RBCK1 (BioGRID) [PMID 33329596, 35099607]; RIPK2 (HPRD) [PMID 14638696]; RNF168 (BioGRID) [PMID 24732096]; RNF181 (BioGRID) [PMID 26711259]; RNF31 (BioGRID) [PMID 27777308]; RNF8 (BioGRID) [PMID 24732096]; RPS27A (DIP) [PMID 17213322, 18287044]; SHARPIN (IntAct/BioGRID) [PMID 27070702, 35099607]; SLC20A1 (IntAct/BioGRID) [PMID 21988832].
BCL10 interacts with SNX27 (BioGRID) [PMID 34315543]; SOCS3 (HPRD) [PMID 15213237]; SQSTM1 (BioGRID) [PMID 22658522]; SRSF1 (IntAct/BioGRID) [PMID 21988832]; TGFB1 (IntAct/BioGRID) [PMID 24412244]; TLR4 (HPRD) [PMID 15213237]; TMEM43 (BioGRID) [PMID 27991920]; TNFAIP3 (BioGRID) [PMID 35099607]; TNFRSF10A (BioGRID/HPRD) [PMID 10400625]; TNFRSF1A (BioGRID) [PMID 10400625]; TNIP1 (BioGRID) [PMID 35099607]; TRADD (BioGRID/HPRD) [PMID 10400625]; TRAF2 (IntAct/BioGRID/HPRD) [PMID 10753917, 11466612, 25416956, 25910212, 32296183, 33961781 and 1 more]; TRAF6 (BioGRID) [PMID 16920630]; TRMO (IntAct/BioGRID) [PMID 24412244]; UBA52 (DIP) [PMID 17213322, 18287044]; UBB (DIP) [PMID 17213322, 18287044]; UBC (IntAct/DIP) [PMID 17213322, 18287044]; UBE2N (BIND/BioGRID/HPRD) [PMID 14695475]; UBE2V2 (BIND/BioGRID/HPRD) [PMID 14695475]; USHBP1 (IntAct/BioGRID) [PMID 21988832]; USP9X (BioGRID) [PMID 23690623]; VAPB (BioGRID) [PMID 33961781]; XIAP (BioGRID) [PMID 16775419]; XPO1 (BioGRID) [PMID 26673895].
BCL10 interacts with ZNF444 (BioGRID) [PMID 33961781].
BCL10 is in a complex with CARD11 (CORUM) [PMID 17098202, 17478723]; CASP8 (CORUM) [PMID 15746428]; CHUK (CORUM) [PMID 15746428]; FADD (CORUM) [PMID 15746428]; FYB1 (CORUM) [PMID 17478723]; IKBKB (CORUM) [PMID 15746428]; MALT1 (CORUM) [PMID 15125833, 15746428, 17098202, 17478723]; TAB2 (CORUM) [PMID 15125833]; TRAF6 (CORUM) [PMID 15125833, 17098202]; UBE2V1 (CORUM) [PMID 15125833].